Organism: Aspergillus nidulans FGSC A4
Source: Gene Ontology annotations
Aspect: biological process
Evidence codes: IBA biological aspect of ancestor; IEA electronic annotation

Genes annotated directly (1):
- ANIA_02973 (DEAD/DEAH box helicase): involved in, IBA; IEA

Genes annotated directly: involved in, IEA (4):
AN10449, ANIA_05640, ANIA_10089, spt4

Genes annotated directly: involved in, IBA (10):
ANIA_00348, ANIA_01024, ANIA_01905, ANIA_02278, ANIA_03668, ANIA_05643, ANIA_10043, htaA, htz1, rpdA

Further genes annotated to more specific terms (30):
- esa1
- ANIA_07246 (uncharacterized protein)
- yaf9 (YEATS domain-containing protein YAF9)
- ANIA_07303 (DDT domain protein)
- hat1 (histone acetyltransferase catalytic subunit HAT1)
- adaB (chromatin-binding transcription regulator ADA2)
- ANIA_04862 (GTPase-activating protein RNA1)
- ANIA_03451 (condensin subunit YCS4)
- AN1226
- ANIA_05992 (mini-chromosome maintenance complex protein 7)
- ANIA_05456 (uncharacterized protein)
- aof2 (putative lysine-specific histone demethylase Aof2)
- ANIA_04239 (chromatin structure-remodeling complex subunit RSC7)
- ANIA_05871 (25S rRNA (adenine645-N1)-methyltransferase)
- dot1 (histone methyltransferase DOT1)
- AN11873
- ANIA_01504 (acetyltransferase SAS4-like domain-containing protein)
- ANIA_10497 (MCM DNA helicase complex subunit MCM3)
- asf1 (protein asf1)
- ANIA_01635 (putative mRNA splicing protein (Prp39))
- ANIA_00808 (Set1-mediated histone H3-K4 methylation subunit Swd1)
- ANIA_09116 (nicotinate phosphoribosyltransferase)
- ANIA_06828 (putative GATA transcription factor (Ams2))
- AN7461
- pob3
- skpA (SCF ubiquitin ligase subunit skpA)
- ANIA_00253 (DNA topoisomerase 1)
- ANIA_01219 (putative nuclear localization protein)
- hdaA (histone deacetylase HDA1)
- ANIA_00226 (putative ubiquitin conjugating enzyme (UbcC))

GO term: heterochromatin formation
An epigenetic gene silencing mechanism in which chromatin is compacted into heterochromatin, resulting in a chromatin conformation refractory to transcription. This process starts with heterochromatin nucleation, its spreading, and ends with heterochromatin boundary formation.
Identifier: GO:0031507
Synonyms: chromatin silencing; chromatin-mediated silencing; establishment of heterochromatin architecture; heterochromatin assembly
Parent terms: is a cellular component assembly; is a negative regulation of gene expression, epigenetic; is a heterochromatin organization
Child terms with annotated genes: regulatory ncRNA-mediated heterochromatin formation (3); heterochromatin boundary formation (1); facultative heterochromatin formation (12); constitutive heterochromatin formation (27)
